Set: Leber plus disease ORPHA:99718
Species: Homo sapiens
Database: Enrichr library Orphanet Augmented 2021
Set type: genes associated with a disease
Resource: http://www.orphadata.org/

Genes (103):
AC005077, ANP32B, ARF3, ATF7, ATN1, ATP6V0C, ATXN2L, BICRA, BRD4, C22orf46P, C6orf136, CALM3, CAMTA2, CCNK, CDK11B, CHERP, CMIP, CTDNEP1, CYB5R3, DLGAP4, DVL3, DYNLL2, DYNLRB1, EIF1, EIF5B,
ENTREP3, EPN1, FAM222B, FBRS, FBRSL1, FOXP4, FUS, GSK3A, HNRNPA3, HNRNPD, HNRNPH3, HNRNPUL2, IKZF4, MBD6, MIDN, MLXIP, MRFAP1, MT-ND3, MT-ND4, MT-ND6, MTATP6P1, MTCO1P12, MTCO2P12, MTCO3P12, MTND1P23,
MTND2P28, MTND4P12, MTND5P11, MTND6P4, MYPOP, NAA60, NCOA6, NFIC, PABPN1, PCBP1, PCBP2, PLBD2, POM121C, PPDPF, PRAF2, PRKACA, PTPN23, RAB11B, RAB5B, RAB7A, RERE, RNF208, RNF44, RPL28, SAMD4B,
SCAMP4, SF1, SLC25A23, SMG7, SP2, SRRM2, SSBP3, STX16, SYVN1, TAF15, TLE5, TMEM198B, TP53INP2, TPP1, TXN2, UBALD1, UBE2V1, VAMP2, WBP2, WIPF2, YJEFN3, ZBED3, ZBTB7A, ZMIZ2, ZNF385A,
ZNF444, ZNF580, ZSWIM9
